Organism: Mus musculus (genes given as human orthologs)
Source: Harmonizome dataset IMPC Knockout Mouse Phenotypes
Set type: phenotype
Association: gene-phenotype associations from phenotyping studies of knockout mice
Measurement: association by various assays depending on phenotype

Genes (55):
- ABCB4 (ATP binding cassette subfamily B member 4)
- AKAP19 (A-kinase anchoring protein 19)
- ARPC1B (actin related protein 2/3 complex subunit 1B)
- ATP6V1D (ATPase H+ transporting V1 subunit D)
- BACH2 (BACH transcriptional regulator 2)
- CD55 (CD55 molecule (Cromer blood group))
- CES1 (carboxylesterase 1)
- COL4A5 (collagen type IV alpha 5 chain)
- CPS1 (carbamoyl-phosphate synthase 1)
- CTNNBIP1 (catenin beta interacting protein 1)
- CXCR2 (C-X-C motif chemokine receptor 2)
- CYP19A1 (cytochrome P450 family 19 subfamily A member 1)
- DBNDD2 (dysbindin domain containing 2)
- DEPDC1B (DEP domain containing 1B)
- DMD (dystrophin)
- DNTTIP1 (deoxynucleotidyltransferase terminal interacting protein 1)
- ERCC5 (ERCC excision repair 5, endonuclease)
- ERMN (ermin)
- EVL (Enah/Vasp-like)
- FBXO42 (F-box protein 42)
- FBXO7 (F-box protein 7)
- GDAP2 (ganglioside induced differentiation associated protein 2)
- GPR146 (G protein-coupled receptor 146)
- HBS1L (HBS1 like translational GTPase)
- HEXB (hexosaminidase subunit beta)
- HIPK3 (homeodomain interacting protein kinase 3)
- HSPB6 (heat shock protein family B (small) member 6)
- IGF2BP3 (insulin like growth factor 2 mRNA binding protein 3)
- KLHL42 (kelch like family member 42)
- MYBBP1A (MYB binding protein 1a)
- PACSIN2 (protein kinase C and casein kinase substrate in neurons 2)
- PAIP1 (poly(A) binding protein interacting protein 1)
- POSTN (periostin)
- PPP4R1 (protein phosphatase 4 regulatory subunit 1)
- PWWP3A (PWWP domain containing 3A, DNA repair factor)
- RAD54L2 (RAD54 like 2)
- RNASE12 (ribonuclease A family member 12 (inactive))
- RNASEH2A (ribonuclease H2 subunit A)
- RTBDN (retbindin)
- SCARB2 (scavenger receptor class B member 2)
- SFXN1 (sideroflexin 1)
- SGSH (N-sulfoglucosamine sulfohydrolase)
- SIDT2 (SID1 transmembrane family member 2)
- SLC46A3 (solute carrier family 46 member 3)
- TENT5A (terminal nucleotidyltransferase 5A)
- TIAL1 (TIA1 cytotoxic granule associated RNA binding protein like 1)
- TMEM212 (transmembrane protein 212)
- TP73 (tumor protein p73)
- TRPM7 (transient receptor potential cation channel subfamily M member 7)
- TRUB1 (TruB pseudouridine synthase family member 1)
- USP32 (ubiquitin specific peptidase 32)
- ZNF219 (zinc finger protein 219)
- ZNF532 (zinc finger protein 532)
- ZNF689 (zinc finger protein 689)
- ZRANB1 (zinc finger RANBP2-type containing 1)

Gene list: thrombocytosis
A myeloma and blood platelet disease that is characterized by the presence of high platelet counts in the blood. (Human Disease Ontology, DOID_2228)
